microRNA family: miR-99-5p/100-5p
Species: Homo sapiens
Database: TargetScan Human 7.2
Method: predicted from conserved seed matches in 3' UTRs; 8mer sites are usually the strongest, then 7mer-m8 and 7mer-A1

Predicted targets whose best site is 7mer-a1 (15):
- BMPR2 (bone morphogenetic protein receptor type 2)
- CDC50A (cell division cycle 50 P4-ATPase accessory subunit A)
- CEP85 (centrosomal protein 85)
- DESI2 (desumoylating isopeptidase 2)
- GRHL1 (grainyhead like transcription factor 1)
- NIPBL (NIPBL cohesin loading factor)
- NXF1 (nuclear RNA export factor 1)
- PI15 (peptidase inhibitor 15)
- PPP1CB (protein phosphatase 1 catalytic subunit beta)
- RMND5A (required for meiotic nuclear division 5 homolog A)
- SMARCD1 (SWI/SNF related BAF chromatin remodeling complex subunit D1)
- TMEM135 (transmembrane protein 135)
- TRIB1 (tribbles pseudokinase 1)
- ZBTB7A (zinc finger and BTB domain containing 7A)
- ZNRF2 (zinc and ring finger 2)

Predicted targets whose best site is 7mer-m8 (24):
AGO2 ICMT CLDN11 SMARCA5 RAVER2 TRIM71 SLC44A1 MBNL1 FZD5 ETV3 PPP3CA CYP26B1 RASGRP3 KDM6B FZD8 MTOR TRIB2 INSM1 MTMR3 DENND2B ZZEF1 RRAGD CDYL2 HOXA1

Predicted targets whose best site is 8mer (20):
- LRRC8B (leucine rich repeat containing 8 VRAC subunit B)
- THAP2 (THAP domain containing 2)
- TAOK1 (TAO kinase 1)
- ST6GALNAC4 (ST6 N-acetylgalactosaminide alpha-2,6-sialyltransferase 4)
- BAZ2A (bromodomain adjacent to zinc finger domain 2A)
- FKBP5 (FKBP prolyl isomerase 5)
- HS3ST2 (heparan sulfate-glucosamine 3-sulfotransferase 2)
- NTRK3 (neurotrophic receptor tyrosine kinase 3)
- GMPS (guanosine monophosphate synthase)
- EPDR1 (ependymin related 1)
- HES7 (hes family bHLH transcription factor 7)
- CTDSPL (CTD small phosphatase like)
- FGFR3 (fibroblast growth factor receptor 3)
- KBTBD8 (kelch repeat and BTB domain containing 8)
- SATB1 (SATB homeobox 1)
- AP1AR (adaptor related protein complex 1 associated regulatory protein)
- NR6A1 (nuclear receptor subfamily 6 group A member 1)
- HS3ST3B1 (heparan sulfate-glucosamine 3-sulfotransferase 3B1)
- IGF1R (insulin like growth factor 1 receptor)
- TTC39A (tetratricopeptide repeat domain 39A)
